# GABA-A receptor complex (GO:1902711)

Organism: Mus musculus
Source: miEAA, GO Annotations indirect mature

microRNAs (44):
mmu-let-7b-5p, mmu-miR-129-5p, mmu-miR-136-5p, mmu-miR-149-5p, mmu-miR-15a-5p, mmu-miR-17-5p, mmu-miR-181a-5p, mmu-miR-182-5p, mmu-miR-1b-5p, mmu-miR-223-3p, mmu-miR-24-3p, mmu-miR-26a-5p, mmu-miR-297a-5p, mmu-miR-297b-3p, mmu-miR-297b-5p, mmu-miR-297c-5p, mmu-miR-30e-5p, mmu-miR-3103-3p, mmu-miR-324-3p, mmu-miR-340-5p, mmu-miR-34b-5p, mmu-miR-376c-3p, mmu-miR-425-5p, mmu-miR-466a-3p, mmu-miR-466b-3p,
mmu-miR-466c-3p, mmu-miR-466d-3p, mmu-miR-466e-3p, mmu-miR-466m-3p, mmu-miR-466n-3p, mmu-miR-466o-3p, mmu-miR-466p-3p, mmu-miR-467g, mmu-miR-5101, mmu-miR-5112, mmu-miR-539-5p, mmu-miR-541-5p, mmu-miR-669f-3p, mmu-miR-669m-3p, mmu-miR-686, mmu-miR-706, mmu-miR-758-3p, mmu-miR-9-5p, mmu-miR-96-5p
